risperidone
Homo sapiens, Harmonizome dataset GeneRIF Biological Term Annotations

A member of the class of pyridopyrimidines that is 2-methyl-6,7,8,9-tetrahydropyrido[1,2-a]pyrimidin-4-one carrying an additional 2-[4-(6-fluoro-1,2-benzoxazol-3-yl)piperidin-1-yl]ethyl group at position 2. (Chemical Entities of Biological Interest Ontology, CHEBI_8871)

Set type: biological term
Association: gene-biological term associations from literature-supported statements describing functions of genes
Measurement: association by literature curation

Genes (25):
NR1I2, APOA1, HTR3B, HTR3E, DRD2, HTR1A, CYP2E1, CYP2C9, HTR3C, HTR7, CYP2D6, CCL2, ABCB1, HTR2C, DRD4, AKT1, MEIS2, HTR3A, COMT, BDNF, SLC6A4, HTR2A, CYP3A5, DRD3, HTR3D
